ZNF174 (zinc finger protein 174)
Homo sapiens, ChEA3 tissue library, lymphatic

Content: genes co-expressed with the factor in samples of this tissue

Co-expressed genes (300):
SHISA6, RPL23AP51, RP11-1277A3.2, CALCB, UBE2Q2P16, RP11-353N4.5, KIF28P, PTP4A1P6, TRGV2, ACYP2, GTF2IP12, CCDC150P1, SNUPN, FGF11, RPL23AP53, CH17-270A2.2, KCNJ13, IQCC, TPTE, ANKRD18CP, CCDC197, RP11-382B18.5, BMS1P7, GOLGA8M, LA16C-306E5.2,
PFN1P4, ZNF839, OVCA2, CSNK1G1, EIF4ENIF1, RP11-128B16.5, BMS1P4, RP11-343C2.9, LASP1NB, INCA1, DRC11, RP11-274B21.13, TRIM17, ZNF550, WASHC2EP, PRPF18, SMURF2P1, KIF27, MRPL46, KCNE5, STRIP1, CTD-3105H18.18, RP11-611O2.3, RP11-505K9.4, GCSHP3,
SUGT1P1, WDR89, RP11-453E17.3, VPS11, CD99P1, RP11-27I1.4, NBPF1, MIPEPP3, GS1-259H13.13, AF011889.5, TSSK1B, DCP1A, ZNF718, RP11-123K3.4, ULK4P2, AC005779.2, RP11-15H20.8, PARGP1, HSFY2, FER1L5, TRGV1, GHRL, BMS1, RP11-402G3.5, TRPC5OS,
RP13-33H18.1, MED27, RP11-402G3.3, RP3-465N24.5, RP11-111F5.5, ENPP7P1, UBE2Q2P1, H2BC1, MRPL35P3, CTD-2313N18.7, RP5-937E21.8, CXorf51B, CDIPTOSP, CATSPERZ, C16orf82, MRPS31P4, RP1-172N19.1, RP11-303G3.6, TEX13C, AC009120.3, NBDY, CTD-2547E10.6, SMIM2, PGBD4P3, ATG101,
TUBA3C, NUPR2, AC007875.2, CST13P, FAM238A, PPP1R2B, DEFB109D, ZBTB45P1, SPNS1, RNASE11, RNY4P13, RP11-392E22.5, HCG22, NBPF5P, ALG1L2, RP11-206L10.8, FAM3D, FBXW8, CEP164P1, RP11-885B4.2, FADD, PDZK1P1, CCDC179, LINC00680, NOL12,
PPP1R2, AC016582.2, DEFB109B, KIZ, CTD-2666L21.1, XX-FW81066F1.2, ANKRD20A5P, WASHC2FP, PAIP2, HCG27, BEND3P1, AC068279.3, RP11-73B2.6, TUBA3E, RFX4, PARG, ZNF518A, RP1-302G2.5, FIGNL2, TRIM26BP, OBI1, CSPG4P11, RP11-262H14.11, RP3-511B24.5, RP11-141C7.2,
PFN1P3, SRP54-AS1, WDR70, TDH, SYNJ2BP-COX16, RP11-407P15.1, GPR79P, CENPBD1P, CASP8AP2, AC096579.13, RP11-343C2.7, AC010547.9, BMS1P2, RP11-756A22.7, FAM236A, ZFP90, AC130709.1, ESRRAP2, AC092835.2, RP1-37E16.12, ARHGEF38, RPS21P4, ALX3, CHMP4A, POLDIP2,
ZDHHC4, RP11-475I24.9, RP4-614O4.11, RP11-690I21.3, RP3-461F17.3, GLUD1P2, INTS12, INHCAP, ADAM7, THTPA, SERGEF, PPP1R2P1, TSTD3P, CTB-161M19.2, RP11-574E24.3, RP11-84A14.6, AC004381.8, C6orf47, BMS1P3, CFAP99, RNF2, RP11-77K12.5, AL365273.1, HMGB3P20, PDXDC2P,
RP11-23J9.6, AC093642.5, OR7E47P, ABHD16A, CSPG4P5, RP11-795F19.5, ARMH4, LRRC37BP1, RPL23AP87, PFN1P8, TUBA1B, CH17-478G19.2, ZBTB45, EAF1, ERVK3-1, RP11-322N21.2, CCDC196, RP11-1223D19.1, MDP1, MISFA, RP11-763B22.3, PDXDC1, GNRHR, WEE2, RP11-23J9.7,
AAMDC, RP11-50E11.2, RP11-6B6.3, ZSCAN32, GFOD3P, DNAAF4, TTC36, PRIM2, LIAT1, ZNF629, SCAMP1, NR2E3, BBOF1, PIGBOS1, LINC00674, ATE1OSP, TMED6, TPTE2P2, SSUH2, HLA-L, EMG1, RP11-369J21.13, CCL27, IFT70B, RP11-43F13.1,
ULK4P3, PIK3R6, RPL23AP1, RP11-574K11.31, PSPC1P1, LRRC7, RP11-508N22.9, ANOS2P, XXBAC-BPG32J3.20, CSPG4P10, AC007228.8, RP11-104G3.2, AC213203.1, RP11-249L12.1, RP11-458D21.5, POLR1H, STPG4, PGAM2, LRRC77P, GS1-600G8.4, RPL7P42, FUT4, POLR1HASP, BANP, PLA2G15,
OR5BK1P, TZMP1, RBBP4P2, SPDYE18, EIF2B2, MRPS31P5, ST3GAL1P1, RCN1P2, TSGA10IP, RP11-55J15.2, RIOX1, EXO5, E2F4, SLC71A3P, ERICH6, FBXO24, RP1-283E3.4, ZNF512, OR7E38P, TMEM191A, ARIH2, RNF32, AC010980.2, CCDC180, ZC3H10
